Gene list: cellular ion homeostasis (GO:0006873)
Species: Saccharomyces cerevisiae
Database: YeastEnrichr library GO Biological Process 2018
Set type: genes annotated to a Gene Ontology biological process

Genes (23):
- ATC1 (Atc1p)
- CMP2 (calcineurin catalytic subunit A)
- CNA1 (calcineurin catalytic subunit A)
- CNB1 (calcineurin regulatory subunit B)
- CRD1 (cardiolipin synthase)
- FYV5 (Fyv5p)
- GIS4 (Gis4p)
- GLC7 (type 1 serine/threonine-protein phosphatase catalytic subunit GLC7)
- HAL5 (protein kinase HAL5)
- HRK1 (putative serine/threonine protein kinase HRK1)
- KKQ8 (putative serine/threonine protein kinase KKQ8)
- MDM31 (Mdm31p)
- MDM32 (Mdm32p)
- PDR5 (ATP-binding cassette multidrug transporter PDR5)
- PGM2 (phosphoglucomutase PGM2)
- PTK2 (protein kinase PTK2)
- SAT4 (serine/threonine protein kinase SAT4)
- SKY1 (serine/threonine protein kinase SKY1)
- SNQ2 (ATP-binding cassette transporter SNQ2)
- TRK1 (Trk1p)
- TRK2 (Trk2p)
- YPI1 (type 1 protein phosphatase-activating protein YPI1)
- YVC1 (Yvc1p)
